Organism: Mus musculus
Source: Gene Ontology annotations
Aspect: biological process
Evidence codes: IDA direct assay; IEA electronic annotation; IMP mutant phenotype; ISO sequence orthology

Genes annotated directly (16):
- Atp6v1a (ATPase, H+ transporting, lysosomal V1 subunit A): involved in, ISO PMID:12163484
- Atp6v0d1 (ATPase, H+ transporting, lysosomal V0 subunit D1): involved in, ISO PMID:12163484
- Atp6v0b (ATPase, H+ transporting, lysosomal V0 subunit B): involved in, ISO PMID:12163484
- Ctsd (cathepsin D): involved in, IDA PMID:27703010
- Atp6v0a2 (ATPase, H+ transporting, lysosomal V0 subunit A2): involved in, ISO PMID:12163484
- Ide (insulin degrading enzyme): involved in, IDA PMID:27703010
- Atp6v0e (ATPase, H+ transporting, lysosomal V0 subunit E): involved in, ISO PMID:12163484
- Ptpn2 (protein tyrosine phosphatase, non-receptor type 2): involved in, IDA PMID:15632081; IEA
- Ptpn1 (protein tyrosine phosphatase, non-receptor type 1): involved in, IMP PMID:17068137; IEA
- Atp6v1f (ATPase, H+ transporting, lysosomal V1 subunit F): involved in, ISO PMID:12163484
- Atp6v1d (ATPase, H+ transporting, lysosomal V1 subunit D): involved in, ISO PMID:12163484
- Atp6v1c1 (ATPase, H+ transporting, lysosomal V1 subunit C1): involved in, ISO PMID:12163484
- Sorl1 (sortilin-related receptor, LDLR class A repeats-containing): involved in, IDA PMID:27322061; IEA; ISO
- Atp6v1g1 (ATPase, H+ transporting, lysosomal V1 subunit G1): involved in, ISO PMID:12163484
- Atp6v1h (ATPase, H+ transporting, lysosomal V1 subunit H): involved in, ISO PMID:12163484
- Atp6v0c (ATPase, H+ transporting, lysosomal V0 subunit C): involved in, ISO PMID:12163484

GO term: insulin receptor recycling
The process that results in the return of an insulin receptor to an active state at the plasma membrane. An active state is when the receptor is ready to receive an insulin signal. Internalized insulin receptors can be recycled to the plasma membrane or sorted to lysosomes for protein degradation.
Identifier: GO:0038020
Parent terms: is a receptor recycling; part of positive regulation of insulin receptor signaling pathway
